# wek (weckle)

Organism: Drosophila melanogaster
Source: GTRD 18.06
Method: at least one ChIP-seq meta-cluster of the factor in the promoter, -1000 to +100 bp from the transcription start site

Bound genes (512):
Ac78C, Acer, Act5C, Adk2, Agpat4, Alg3, Alg9, alpha-Catr, amon, Ant2, aralar1, ArfGAP3, Arfrp1, Asator, AsnS, asp, asRNA:CR43425, asRNA:CR44512, asRNA:CR44653, asRNA:CR44807, asRNA:CR44996, asRNA:CR45008, asRNA:CR45136, asRNA:CR45834, asRNA:CR46005,
asRNA:CR46194, Atf3, ATPsynbeta, ATPsynCF6, aurB, axed, bbx, BCAS2, bgcn, Blos3, bmm, brwl, Bub3, bves, Bx42, CAH3, caly, CaMKI, Cap-D2, CBP, Cdk2, Cen, Cerk, CG10068, CG10214,
CG10375, CG10435, CG10470, CG10527, CG10859, CG11076, CG1142, CG1146, CG11597, CG11892, CG11961, CG12170, CG12194, CG12643, CG12929, CG12935, CG1307, CG13501, CG13510, CG13511, CG13994, CG14036, CG14100, CG14253, CG14435,
CG14440, CG14664, CG14757, CG14805, CG14817, CG14818, CG14853, CG14965, CG15747, CG1607, CG1620, CG1677, CG16787, CG16956, CG17162, CG17271, CG17841, CG1792, CG1812, CG2006, CG2059, CG2076, CG2321, CG2604, CG2617,
CG2930, CG31064, CG31125, CG31174, CG31431, CG31548, CG31636, CG31638, CG31809, CG32452, CG32473, CG32599, CG32679, CG32767, CG33229, CG33298, CG33303, CG33941, CG34355, CG3437, CG34447, CG3552, CG3651, CG3702, CG4025,
CG4045, CG42307, CG42353, CG42374, CG42496, CG42497, CG42565, CG42571, CG42613, CG42637, CG42784, CG42837, CG4287, CG43325, CG43326, CG43658, CG43736, CG43850, CG45064, CG45065, CG4586, CG46313, CG4829, CG4927, CG5003,
CG5068, CG5112, CG5292, CG5355, CG5500, CG5515, CG5516, CG5535, CG5541, CG5554, CG5835, CG5946, CG6695, CG6785, CG6805, CG6885, CG7110, CG7115, CG7148, CG7369, CG7601, CG7656, CG7668, CG7737, CG7849,
CG7889, CG8079, CG8281, CG8353, CG8360, CG8372, CG8569, CG8671, CG8818, CG8908, CG9799, CG9886, chb, Chchd2, chif, CHMP2B, chrb, CIA30, cindr, Cirl, ClpP, Coa8, Coprox, COX7C, cpo,
Cpsf6, CR42875, CR43240, crc, CRIF, ctrip, CtsL4, CycB3, CycD, CycH, CYLD, D2hgdh, dikar, dnc, dpr19, dx, east, eEF1gamma, eIF1, eIF1A, eIF2Bbeta, eIF3k, elav, EMC10, Exn,
Fas2, FBgn0028336, FBgn0033356, FBgn0053199, FBgn0259700, FBgn0259979, FBgn0260441, fkh, Fntb, FoxK, Frmd5, fru, Galk, GAPcenA, Gdi, Gmap, Gnpat, goe, Gpat4, Gprk2, Grasp65, Grip75, Grx1, Gs2, GstE1,
GstE10, GstO2, Gyc76C, Gyf, Hexo2, His3.3A, Hmt4-20, Hnf4, Hpf1, Hr51, Hsc70-3, Hsp60A, Hsp83, Hus1-like, idc, InR, Ir60b, Irc, Jheh1, jp, Kal1, Klp31E, ksr, Kua, l(1)G0320,
l(2)k09848, l(3)04053, Letm1, lgs, Lipt1, lncRNA:CR31044, lncRNA:CR31840, lncRNA:CR32660, lncRNA:CR42794, lncRNA:CR42862, lncRNA:CR43126, lncRNA:CR43144, lncRNA:CR44103, lncRNA:CR44149, lncRNA:CR44276, lncRNA:CR44366, lncRNA:CR44619, lncRNA:CR44758, lncRNA:CR44895, lncRNA:CR45377, lncRNA:CR45478, lncRNA:CR45668, lncRNA:CR45954, Lon, LRP1,
Lrp4, Mad, magu, Mal-A5, mars, Max, mbl, MED21, Mer, MESR4, Mettl5, MFS10, Mgat1, mir-2496, mir-308, mir-4911, mir-4962, mir-4974, mir-995, Mkp3, Mnat9, Mondo, moody, Mpc1, mRNA-cap,
mRpL41, mRpS18B, mRpS22, mRpS29, mrva, ms(3)K81, Msh6, msi, mts, mus312, Mvd, Nadk1a, ND-23, ND-51, ND-ASHI, Neos, NiPp1, Nmda1, Nnf1b, Nopp140, Nup154, Nup58, Nxt1, Obp99b, Ogg1,
olf186-M, Orcokinin, org-1, oys, PAN3, pbl, Pbp95, pes, Pgant35A, ph-p, Phf5a, pho, PIG-F, PIG-K, PIG-L, pip, PKD, Pkn, plu, Pngl, PNPase, poe, PolA2, POLDIP2, Polr3F,
Polr3H, Ppcdc, Ppt1, prage, Prp31, psidin, pst, Ptpmeg2, PyK, pyx, Rab18, Rack1, rad50, Rap2l, RasGAP1, Rb97D, rdgBbeta, rdgC, Rdh1, Regnase-1, Reph, Rgk2, RhoGAP19D, RhoGAP71E, RhoGAP92B,
Rhp, rin, RIOK1, Rok, RpL10Ab, RpL17, RpL18, RpL18A, RpL24, RpL28, RpL31, RpL35, RpL35A, RpL39, RpL4, RpL40, RpL7A, RpL9, RpS10b, RpS15, RpS15Aa, RpS18, RpS19a, RpS20, RpS23,
RpS28b, RpS3A, RpS4, RpS5a, scaRNA:MeU5-C46, sdt, Sec13, Sec63, Seipin, sesB, Setd3, Sf3a1, sff, Sfxn1-3, sgg, SH3PX1, sicily, sip2, Sk2, SkpA, Slimp, sll, sls, SMC5, Snap29,
snoRNA:Me28S-A1666a, snoRNA:Me28S-A3407a, snoRNA:Me28S-A774a, snoRNA:Me28S-A774b, snoRNA:Me28S-G3081a, snoRNA:Or-CD11a, snoRNA:Or-CD11b, snoRNA:Or-CD11c, snoRNA:Psi18S-1295, snoRNA:Psi18S-920, snoRNA:Psi28S-1232, snoRNA:Psi28S-2562, Sodh2, sp3, Spn, spn-E, Spn55B, spri, sqd, Stam, stau, Stoml2, Stt3A, su(f), Surf6,
Suv3, Syx4, t-cup, Taf3, tank, Targ2, Tcs5, Tdrd3, Ten-a, Tim10, Tim17b, Tmf, Tob, Toll-7, Tom7, Tomosyn, TRAM, Treh, trem, tRNA:Ile-AAT-1-9, Tsp3A, twr, Ube4A, Ufd4, Ugalt,
Ugt303B2, Ugt36D1, Uhg1, Vha13, Vps24, Vps39, vsg, wapl, wdp, yin, yki, Zir
